Gene group: Forkhead boxes (FOX)
Species: Homo sapiens
Database: HGNC gene groups
Description: FOX (Forkhead box) proteins are a family of transcription factors that play important roles in regulating the expression of genes involved in cell growth, proliferation, differentiation, and longevity. Many FOX proteins are important to embryonic development. FOX proteins also have pioneering transcription activity by being able to bind condensed chromatin during cell differentiation processes.   The defining feature of FOX proteins is the forkhead box, a sequence of 80 to 100 amino acids forming a motif that binds to DNA. This forkhead motif is also known as the winged helix due to the butterfly-like appearance of the loops in the protein structure of the domain. Forkhead genes are a subgroup of the helix-turn-helix class of proteins. References: PMID:10702024, PMID:20650821.
Identifier: HGNC group 508

Members (49):
FOXA1, FOXA2, FOXA3, FOXB1, FOXB2, FOXC1, FOXC2, FOXD1, FOXD2, FOXD3, FOXD4, FOXD4L1, FOXD4L3, FOXD4L4, FOXD4L5, FOXD4L6, FOXE1, FOXE3, FOXF1, FOXF2, FOXG1, FOXH1, FOXI1, FOXI2, FOXI3,
FOXJ1, FOXJ2, FOXJ3, FOXK1, FOXK2, FOXL1, FOXL2, FOXM1, FOXN1, FOXN2, FOXN3, FOXN4, FOXO1, FOXO3, FOXO4, FOXO6, FOXP1, FOXP2, FOXP3, FOXP4, FOXQ1, FOXR1, FOXR2, FOXS1
